chronic neutrophilic leukemia
Mus musculus, Alliance of Genome Resources disease annotations

A chronic leukemia characterized by neutrophilic leukocytosis with no detectable Philadelphia chromosome or BCR/ABL fusion gene.

Identifier: DOID:0080187
Synonyms: chronic neutrophilic leukemias
Parent terms: is a myeloid neoplasm; is a chronic leukemia
Evidence codes: IEA electronic annotation

Associated genes (1):
- Csf3r (colony stimulating factor 3 receptor): implicated via orthology, IEA based on CSF3R (Hsa)
